Organism: Mus musculus
Source: SMPDB, Enrichment Map gene sets
Note: members projected from human orthologs

Genes (4):
- Fbp1 (fructose bisphosphatase 1)
- Hk1 (hexokinase 1)
- Aldoa (aldolase A, fructose-bisphosphate)
- Sord (sorbitol dehydrogenase)

Pathway: Fructose Metabolism
Identifier: SMP0012445
